Organism: Gallus gallus
Source: Gene Ontology annotations
Aspect: biological process
Evidence codes: IEA electronic annotation

Genes annotated directly (1):
- PPP1R19B (protein phosphatase 1 regulatory subunit 19B): involved in, IEA

GO term: regulation of opioid receptor signaling pathway
Any process that modulates the frequency, rate or extent of opioid receptor signaling pathway.
Identifier: GO:2000474
Synonyms: regulation of opioid receptor signalling pathway
Parent terms: is a regulation of G protein-coupled receptor signaling pathway
Regulates: regulates G protein-coupled opioid receptor signaling pathway
